Organism: Homo sapiens
Source: Harmonizome dataset Phosphosite Textmining Biological Term Annotations
Set type: biological term
Association: protein-biological term associations by occurrence of biological term in abstracts of publications describing phosphosite on protein
Measurement: association by text-mining

Genes (429):
MITF, IKBKG, KLF16, PER1, BRCA1, NFKB1, STAT1, NPM1, MAPK6, G3BP1, RCAN1, BAD, PPP1R14A, CFL1, LIME1, RANBP3, PTEN, JAK2, RASGRP3, PTK2B, SSB, PPP1R13L, STIP1, RPS6KB1, MAPK8,
APBB1, TNFRSF1A, RBCK1, USP10, BCL10, NSF, PAK1, STAT5B, RPS6KB2, YAP1, PRKCD, CSRP1, DBNL, CCR5, GAPDH, LY9, ITGA4, CD6, SHC1, SSBP3, MAPK1, MAP3K5, TJP2, ATXN3, NFATC4,
MET, KLF10, PIM1, SFPQ, CD3G, APC, DOK2, FOXO1, OPTN, SH2B3, MYB, BACH1, IKBKE, NOTCH1, PFKFB3, ANP32B, ZC3HC1, PRKCQ, PHF20, IRF5, CD5, KPNA2, RBM5, HDAC5, COP1,
MARS1, APP, NF2, CTLA4, CD3E, CD163L1, SATB1, GSK3A, RAG2, RAPGEF1, CD300LF, ICAM3, GTF2I, IKBKB, CRTC2, MARCKSL1, HMGN1, EXO1, PGR, SMAD2, ARHGAP35, SLAMF1, SMAD3, VIM, PARN,
RUNX2, MAPK7, CRYAB, CTNNB1, CUL5, WWOX, RBX1, EPOR, CACYBP, MYC, CD4, CRKL, SAMSN1, REL, GOLGA3, IL10RA, MAX, MAP4K1, PPP3CA, FYN, DGKA, LAT2, SMAD4, JAK1, CREBBP,
RXRA, ZAP70, HNRNPA1, HCLS1, STK39, ELF4, BCL2L11, TIGIT, TP53RK, DDX5, ITPR1, STK17B, CDK2, CEACAM1, PECAM1, AR, SP1, XBP1, PIK3CD, LIMK2, AATF, CD28, RASGRP1, ELK1, PHB2,
PLSCR1, FADD, PTPN5, NUP153, KARS1, PRKD2, ACP1, SH2D2A, HDAC9, ELAVL1, H2AX, BACH2, CREB1, XIAP, NR3C1, VAV1, GAB2, CSK, IRF2BP2, CHUK, RPS6, ADAM15, LGALS3, PRKD1, CAD,
CSNK2A1, TRIM28, SPI1, WEE1, NR1I3, HDAC1, MAPK9, DAXX, FTH1, REM1, AKT1, STAT6, PAK3, TRIP6, PTPN22, PRKAA2, ILF3, RB1, PLK1, EIF6, SDC4, EIF2S1, TP53, POLR1G, GSK3B,
GEM, CDKN1B, WIPF1, TNP2, PIN1, SKAP1, NFKBIA, CDC6, KEAP1, NFATC2, NACA, BCL2, HSF1, ATXN1, DPYSL2, MAP3K7, MAPKAPK5, HAVCR2, TAL2, IFI16, VAV3, PTPN6, CIITA, ABL1, H2BC3,
FGFR3, RGCC, STAT5A, WAS, ALOX5, CTNND1, SYK, PXN, ARHGEF2, ETV6, STK3, XPA, HDAC7, CTTN, TAOK2, TCF7L2, RRAD, MCTS1, TBX2, PTK2, MAP2K2, PTPRC, MDM4, SIT1, RAG1,
CHEK2, ALK, ATR, PTBP1, LILRB2, TBX21, H3C1, PLCG1, DDI2, HMGB1, BLM, CARD11, CD247, VAX2, AKTIP, ATM, NRL, SMAD7, PTPRE, NRIP1, SMAD6, TNIK, PLCG2, RCSD1, DEF6,
EZR, NFATC3, TERT, CRY2, SNAI1, TXK, SIK1, TTK, HDAC4, ETS1, RUNX1, STK4, ITK, CCNB1, CDC25A, CUL3, STMN1, MAPK11, SPN, CD84, LEF1, MTOR, GATA2, NBN, MAPKAPK2,
RPS6KA1, CDC25C, PRKAR1A, CXCR4, CEBPE, HTT, CBL, PRKDC, NR4A1, SOX9, POLR2A, DAPK3, RAF1, STX17, AHR, PRKAR2B, PAG1, ACACA, TRADD, LCP2, TAL1, LAT, LCK, E2F4, LIMK1,
HEXIM1, SH3BP2, DOK1, SRF, GRK2, PEA15, MAPT, ITGB2, DCK, MLXIPL, CHEK1, FYB1, PSMA3, PDGFRB, PTHLH, STAT3, LCP1, IL2RB, FOXO3, PFKFB2, LASP1, EIF4EBP1, MSN, SET, CORO1A,
CDK1, SNRNP70, MAP3K8, FOS, POU2AF1, RELB, PPP1CA, NFE2L2, HSH2D, PPP2CA, RDX, NUP50, PRKCZ, PTPN7, LAIR1, BRAF, MAPK3, JUN, DUSP3, MAPK14, ANXA2, KSR1, CHN2, TBK1, NFAT5,
HSPB1, APTX, AGAP2, SASH3, RAPGEF2, IL16, ADD1, SUGT1, RUNX3, VCP, LYL1, PPARG, RPS3, CSNK2A2, TAB2, PDPK1, NOS3, MYH9, LAMTOR5, EIF2B5, NFKB2, ESR1, CDK5, REM2, BAK1,
MDC1, NFATC1, RAD9A, STK11, RELA, HIF1A, NCOR1, IL7R, CDC25B, PRKAA1, EGFR, ATF2, MED28, MAP2K5, CBLB, STAT4, MAP2K1, CDKN1A, PRKCI, CDK3, S100A11, PTPN2, MCL1, PPP1R12A, SPHK2,
BATF, CCND1, SRC, DAPP1

Gene list: active-transport-cell-nucleus
